PPM1D
Homo sapiens, Harmonizome dataset Pathway Commons Protein-Protein Interactions

protein phosphatase, Mg2+/Mn2+ dependent, 1D. The protein encoded by this gene is a member of the PP2C family of Ser/Thr protein phosphatases. PP2C family members are known to be negative regulators of cell stress response pathways. The expression of this gene is induced in a p53-dependent manner in response to various environmental stresses. While being induced by tumor suppressor protein TP53/p53, this phosphatase negatively regulates the activity of p38 MAP kinase, MAPK/p38, through which it reduces the phosphorylation of p53, and in turn suppresses p53-mediated transcription and apoptosis. This phosphatase thus mediates a feedback regulation of p38-p53 signaling that contributes to growth inhibition and the suppression of stress induced apoptosis. This gene is located in a chromosomal region known to be amplified in breast cancer. The amplification of this gene has been detected in both breast cancer cell line and primary breast tumors, which suggests a role of this gene in cancer development. [provided by RefSeq, Jul 2008] (NCBI Entrez Gene Database, 8493)

Link: http://www.ncbi.nlm.nih.gov/gene/8493
Set type: interacting protein
Association: protein-protein associations from low-throughput or high-throughput protein-protein interaction data
Measurement: association by data aggregation

Genes (510):
HIRA, CLASP1, MSH6, CCT4, GNAS, HSPB1, RPLP0, RAD21, SEH1L, COPA, STAT3, CCT8, BTAF1, ARGLU1, TRIM28, GAPDH, PHGDH, NIPBL, RAD50, DNM1L, TUBA4A, RPL5, CHERP, STAB1, XPO5,
WDR33, MAGEE2, GTF3C2, RBMX, RANGAP1, ERCC6L, THRAP3, VPS33A, RBM39, IPO9, SNX12, DEPDC7, COPB2, DDX19B, UBC, KIF4A, GCN1, EWSR1, NELFB, NDC80, PSMD11, SF3B3, POLR1C, GSDME, GMPS,
TANC2, EXOSC10, EIF4A3, DTYMK, CLINT1, MED12, U2SURP, SF3A2, RPL13, CDC27, SMARCB1, CCT6A, SRP54, SNX2, CPSF7, COPG2, PSMC4, MTREX, ORC3, DDX39A, ORC2, CDKN2AIP, RTCB, CDC16, MATR3,
USP24, EIF2B4, UBA5, H2AX, ARHGEF2, PKN2, MRE11, EXOC2, RBM7, SFI1, SENP3, MELK, SYMPK, RNF32-DT, DYNC1H1, BRD7, ARCN1, EIF5B, YLPM1, PRPF3, CARD10, AP1B1, DDX6, FANCD2, SPTAN1,
HNRNPU, HDAC2, PRPF8, ZBTB7C, NIBAN2, TUBA1C, COPB1, DMAP1, STAG2, HAUS7, HSP90AB1, TRMT1L, CHD8, SREK1, SETX, HSP90B1, EIF2D, NRG1, CNOT3, TRRAP, TUBGCP4, RXRB, SNRPE, EIF2S3, MED4,
ZNF638, CAPG, CAPZA1, CCNB1, TIAL1, PSMD13, CCT5, CUL1, RPS13, EPB41L3, TRIP13, SNRPA1, U2AF2, RIF1, COPS5, MTA3, KIF21A, FEN1, MSH2, MDN1, KPNB1, TP53, ADNP, TWF1, LMO7,
HDLBP, SNRNP70, SMARCC2, RBBP7, HSPA6, SMCHD1, SRP72, PPFIA1, SEC23A, GNB3, DCTN2, ERCC1, DDB1, TBL1XR1, PTBP1, CNOT1, GPS2, EHD4, ARHGEF1, LMNA, GULP1, ANLN, PFKP, TSG101, MAD1L1,
ERAL1, INTS8, ECT2, BAZ1A, DOCK8, HNRNPC, CHEK1, BRD2, KIF11, IPO5, DDX47, HIC2, SMN2, SSUH2, EHD1, TNPO1, SUMO1, PRPF19, ETV6, PFKM, UBN1, BUB3, SCAF8, XRN2, GEMIN6,
BCAS2, NCAPD2, PDLIM7, AURKB, CDK9, TRUB1, SF3A1, ABCF3, GOLGB1, BUB1B, TCP1, RPS6KA4, ARID1A, AHNAK, RBM4, MYO15B, MTA2, TNFAIP2, RFC5, THAP1, PSMC1, LRRC1, DIDO1, EFTUD2, EIF4G2,
ACTB, HELLS, DDX42, PSMC3, BRD4, ANAPC2, RCOR1, DOCK5, DYNC1LI2, ANAPC7, DSP, PLEC, CCT3, UNG, HNRNPF, PSMC6, TAF5L, MAP2K4, UBE2S, HSP90AA1, SFPQ, CDC23, NUDT21, RUVBL2, RNF130,
EIF4A1, SUGT1, HSPA12A, EIF4A2, PARP1, EXOC4, PPP1CA, SF3B2, MED12L, BRD8, AKAP8, ABCF1, TPR, LENG9, BCLAF1, PSTPIP2, ANXA7, NUP93, MAP7, MACF1, RFC3, NSF, PARVA, DRG1, PAK4,
RANBP2, CTNND1, ENAH, CSTF3, U2AF1, TLN2, ITPK1, CCT7, EIF3B, PELO, PRPF6, ZC3HC1, EPS8L2, NUDC, CSE1L, PTBP2, CPSF3, RAVER1, SMARCD1, TMOD3, MVP, HIP1R, TUBGCP2, WRNIP1, HNRNPA2B1,
LRWD1, BUB1, TMPO, SF3B1, GTPBP1, SMARCAD1, SMARCE1, ELF2, EEF1A1, AFG2A, STK24, SMC3, USP39, RFX1, CTNNA1, KPNA2, COPG1, EIF3G, FUS, POLR3D, ETF1, ANXA11, NUF2, SPTBN1, NAT10,
SMARCA5, SUPT16H, NUCLEOLIN, SRSF7, CHD1L, PCNT, MARK2, YWHAE, YEATS4, TAF15, RALY, RPS6KB2, INTS6, PTBP3, DYNC1LI1, SRSF1, ILF2, CCT2, KNL1, PSMD3, PUM1, HSPA8, SMC4, HLTF, OXSR1,
RPL22, SNRPA, NBN, SPEN, SNW1, EIF3I, HUWE1, INTS3, PLRG1, HSPD1, PRP4K, EXOC7, UBE2M, ACTR2, FANCI, NSUN5, DDX41, DNAJA1, CNOT12, PLK1, KDM1A, VIM, PCBP1, SCRIB, EHMT1,
NFKB2, CPSF2, CWC15, INTS1, PSMD2, RPL31, BZW1, PSMD1, EPPK1, NUP155, UMPS, CNOT10, ANAPC1, LRRC40, RBBP5, TUBGCP3, SHROOM3, NACC1, KANSL1, FAF1, ARFIP1, MYBBP1A, HBS1L, VPS36, RAD18,
RUVBL1, ELAVL1, FASN, SNRPD3, SMARCC1, ROCK2, SEC24C, DDX5, HNF4A, RBM45, BID, DDX3X, RUNX2, DNM2, NCAPH, NPM1, MPP2, UBL4A, KIF2C, NUP107, USP10, PCBP2, KHDRBS1, NF1, TUBB4B,
SNRNP40, SHC1, TRAP1, SMC2, SRSF4, MYH9, POLR3E, RACGAP1, CDC20, TRIM21, SNAPC4, PARVB, DDX39B, UPF1, RFX5, RFC4, EDC4, NRF1, HNRNPM, POLD1, SF3A3, WDR18, CDC73, PRKDC, TARDBP,
PPP2R1A, TPX2, FHOD1, DDX17, SNRPD1, VPS33B, USO1, UCHL5, SMC1A, HSPA5, GTF3C5, RFC2, UPF2, SEPTIN9, LAS1L, MDM2, UNC45A, FERMT1, DIAPH1, NCOR1, SART1, TUBB, RBM17, SRRM1, UBE2N,
PSMC5, CKAP5, EXOC5, PNN, RPL24, LIMS1, HNRNPH1, PRCC, ACTR1A, NONO, GEMIN4, IQGAP1, PSMC2, IPO7, MED16, SRP68, SCYL2, ACTL6A, ELP1, VPS51, SIN3A, TLN1, PSMD12, PICALM, MAP2K7,
SNRNP200, GATAD2A, DDX19A, GTF2I, RNF17, CDC5L, HNRNPK, RBBP4, HDAC1, TUBG1
